Organism: Mus musculus
Source: Mouse Genome Informatics, Mammalian Phenotype annotations of single-gene genotypes

Genes whose perturbation gives this phenotype (2):
- Nos1 (nitric oxide synthase 1, neuronal): Nos1<tm1Plh>/Nos1<tm1Plh> PMID:7477374
- Prlr (prolactin receptor): Prlr<tm1Cnp>/Prlr<tm1Cnp> PMID:9009200

Phenotype: increased mating frequency
increased number of attempts of sexual behavioral contact between an initiating organism and a receptive partner
Identifier: MP:0011988
Synonyms: increased coitus frequency
Parent terms: is a abnormal mating frequency
